Organism: Homo sapiens
Source: MSigDB 2026.2.Hs, GO biological process

Members (47):
AKAP6, ANK2, ASPH, ATP1A2, ATP2A1, ATP2A2, CACNA1C, CALM1, CALM2, CALM3, CALML3, CAMK2D, CASQ1, CASQ2, CCL3, CCR5, CLIC2, DHRS7C, DMD, FKBP1A, FKBP1B, FKBP1C, GSTM2, GSTO1, HRC,
JPH1, JPH2, JPH3, JPH4, MIR1-1, MIR133A1, MIR93, MRLN, NOL3, PDE4D, PLN, PRKACA, RYR1, RYR2, RYR3, SLC8A1, SLN, SRI, STRIT1, TMEM38A, TMEM38B, TRDN

Set: GOBP_SARCOPLASMIC_RETICULUM_CALCIUM_ION_TRANSPORT
sarcoplasmic reticulum calcium ion transport
Exact source: GO:0070296
